Disease: autosomal recessive pseudohypoaldosteronism type 1
Species: Mus musculus
Database: Rat Genome Database disease ontology annotations
Description: A pseudohypoaldosteronism characterized by enal salt wasting and high concentrations of sodium in sweat, stool, and saliva that has material basis in homozygous or compound heterozygous mutation in any one of 3 genes encoding subunits of the epithelial sodium channel (ENaC): SCNN1A, SCNN1B, or SCNN1G.
Identifier: DOID:0060854
Synonyms: autosomal recessive PHA 1; autosomal recessive pseudohypoaldosteronism type I; PHA1B; recessive pseudohypoaldosteronism type I
Parent terms: is a autosomal recessive disease; is a pseudohypoaldosteronism
Child terms with annotated genes: Pseudohypoaldosteronism Type IB2, Autosomal Recessive (1); PSEUDOHYPOALDOSTERONISM, TYPE IB3, AUTOSOMAL RECESSIVE (1); Pseudohypoaldosteronism Type IB1, Autosomal Recessive (3)
Evidence codes: IAGP association of genotype and phenotype; ISO sequence orthology

Genes annotated directly (4):
- Ltbr (lymphotoxin B receptor): ISO from ClinVar PMID:25741868
- Scnn1a (sodium channel, nonvoltage-gated 1 alpha): ISO from ClinVar PMID:10403853
- Scnn1b (sodium channel, nonvoltage-gated 1 beta): IAGP from MouseDO; ISO from ClinVar PMID:15661075
- Scnn1g (sodium channel, nonvoltage-gated 1 gamma): IAGP from MouseDO; ISO from ClinVar PMID:10391210
